Organism: Homo sapiens
Source: miEAA, NPInter mature

microRNAs (4):
- hsa-miR-181b-3p
- hsa-miR-379-3p
- hsa-miR-489-3p
- hsa-miR-6835-3p

microRNA set: RP3-525L6.2
